Organism: Mus musculus
Source: Mouse Genome Informatics, Mammalian Phenotype annotations of single-gene genotypes

Genes whose perturbation gives this phenotype (5):
- Atad1 (ATPase family, AAA domain containing 1): Atad1<tm1.1Vdaw>/Atad1<tm1.1Vdaw> PMID:21496646
- Syngap1 (synaptic Ras GTPase activating protein 1 homolog (rat)): Syngap1<tm1Rlh>/Syngap1<+> PMID:23141534
- Cdc42ep4 (CDC42 effector protein 4): Cdc42ep4<tm1.1Ksh>/Cdc42ep4<tm1.1Ksh> PMID:26657011
- Gpr158 (G protein-coupled receptor 158): Gpr158<tm1(KOMP)Vlcg>/Gpr158<tm1(KOMP)Vlcg> PMID:29419376
- Gria2 (glutamate receptor, ionotropic, AMPA2 (alpha 2)): Gria2<tm3.1Rsp>/Gria2<tm3.1Rsp> PMID:15541312

Phenotype: enhanced AMPA-mediated synaptic currents
increase in the measured amplitude, current density or duration of response to stimulation of AMPA receptors
Identifier: MP:0011002
Parent terms: is a abnormal AMPA-mediated synaptic currents
